GO term: intrinsic apoptotic signaling pathway in response to hypoxia
Species: Canis lupus familiaris
Database: Gene Ontology annotations
Description: The series of molecular signals in which an intracellular signal is conveyed to trigger the apoptotic death of a cell. The pathway is induced in response to hypoxia (lowered oxygen tension). Hypoxia, defined as a decline in O2 levels below normoxic levels of 20.8 - 20.95%, results in metabolic adaptation at both the cellular and organismal level. The pathway ends when the execution phase of apoptosis is triggered.
Identifier: GO:1990144
Parent terms: is a intrinsic apoptotic signaling pathway; part of cellular response to hypoxia
Aspect: biological process
Evidence codes: IEA electronic annotation

Genes annotated directly (2):
- ATF2 (activating transcription factor 2): involved in, IEA
- BNIP3 (BCL2 interacting protein 3): involved in, IEA
